SNU-C2B
Homo sapiens, Harmonizome dataset COSMIC Cell Line Gene CNV Profiles

disease: colorectal carcinoma (Cell Line Ontology, CLO_0009105)

Set type: cell line
Association: gene-cell line associations by copy number variation of gene across cell lines
Measurement: copy number variation by microarray

Low copy number (19):
LINC00693 CHIAP2 CHIA MACROD2 DEFB4A MACROD2-AS1 FAM90A7 SPAG11A FAM90A10 DEFB107B DEFB107A DEFB105A ZNF705B DEFB4B SPAG11B DEFB104B DEFB106A DEFB103A STS
